# PLK4 (polo like kinase 4)

Organism: Homo sapiens
Source: KEA3, BioGRID 2021 library
Content: binding partners from BioGRID

Interacting proteins (65):
AIRIM, ALMS1, ARR3, ATP9A, BTRC, CCDC15, CCT2, CCT6A, CDK5RAP2, CEP128, CEP131, CEP152, CEP192, CEP250, CEP350, CEP63, CEP85, CHD3, CSPP1, CYLD, DNAJB13, DOCK7, DRC4, DUSP23, ELOA,
ENTR1, FBXW11, FBXW5, KIAA1671, KIF2A, LZTS2, MAGED1, MIB1, MTUS2, MYCBP2, NEDD1, NEK7, OFD1, OSBPL3, PCNT, PLK1, PLK4, PLOD1, PNPLA8, PRDM16, PTDSS1, RBFOX1, SACK1H, SASS6, SDF4,
SFN, SPAG5, SPATA2, SPICE1, STIL, SYNPO2, TAX1BP3, TENT5B, TENT5C, TFIP11, TRIM54, TTK, USP54, VIRMA, ZBTB39
